Organism: Homo sapiens
Source: miEAA, miRTarBase mature

microRNAs (12):
hsa-miR-6733-5p hsa-miR-6077 hsa-miR-3153 hsa-miR-6739-5p hsa-miR-6783-5p hsa-miR-218-5p hsa-miR-3125 hsa-miR-98-5p hsa-miR-17-5p hsa-miR-3916 hsa-miR-6859-5p hsa-miR-651-3p

microRNA set: COA1
